# replication fork arrest

Organism: Xenopus tropicalis
Source: Gene Ontology annotations
Aspect: biological process
Evidence codes: IBA biological aspect of ancestor

Any process that stops, prevents, or reduces the frequency, rate or extent of DNA replication by impeding the progress of the DNA replication fork. Replication fork arrest is one of the 'quality control' processes ensuring that DNA-dependent DNA replication occurs correctly. DNA replication fork arrest during DNA-dependent DNA replication is not known to occur outside of cases where a replication error needs to be prevented or corrected.

Genes annotated directly (2):
- timeless (timeless circadian regulator): involved in, IBA
- tipin (timeless interacting protein): involved in, IBA

Identifier: GO:0043111
Synonyms: negative regulation of DNA replication at replication fork barrier; replication fork blocking; replication fork stalling
Parent terms: is a DNA-templated DNA replication maintenance of fidelity; is a negative regulation of DNA-templated DNA replication
